# eosinophilia

Organism: Homo sapiens
Source: Harmonizome dataset DISEASES Text-mining Gene-Disease Association Evidence Scores
Set type: disease
Association: gene-disease associations from automated text-mining of biomedical literature
Measurement: association by text-mining

Genes (372):
IL5, FIP1L1, RNASE3, PDGFRA, CCL11, EPX, CD4, CSF2, FLNC, CCR3, IL4, RNASE2, PDGFRB, STAT6, FGFR1, CCL17, IL13, IL2, CCL13, IL3, CCL24, CD79A, PTGDR2, PCLAF, MYH11,
ATP12A, ATP4A, GATA3, CHIC2, FOXP3, ITGA4, VCAM1, MPO, CLC, CCL7, TSLP, CCL22, ETV6, MS4A2, CCL26, ICAM1, DOCK8, ITGAM, CD86, ALB, CCL5, TGFB1, IL5RA, TNF, IL9,
PDE4A, ALPG, ALPP, ALPL, HSPG2, IKBKG, CHIA, CD69, CCL3, TSPO, CRP, TBX21, RCL1, NELFCD, IL33R, PTGDS, TSLIG1, TLCD2, CD80, SFTPA2, SIGLEC8, TLR2, LGALS9, PRTN3, SFTPD,
CD34, JAK2, IL2RA, POMC, ARG1, RAG1, TLR4, MUC5B, CTLA4, HELT, IDO1, IFNA1, PIK3C2A, GOT2, GPR65, IL1B, GOT1, CDH26, IL10, RAG2, CD40, MSL3, CCDC88C, CEP85L, GZMB,
ZMYM2, CD19, SELL, CD68, DTD1, PTPRN2, TAC1, HSF4, IL4R, CCR5, CCR8, SCGB1A1, EPGN, CMA1, CCL8, CCL2, CXCR3, STAT3, IL13RA1, FCER2, SELE, F2, MED28, TRIP11, IL25,
FN1, SHARPIN, WDR43, NR3C1, CXCL8, TLR9, KNG1, TACR2, CD52, TLR7, FASLG, TRIM37, C5AR1, LARS1, FBXO8, ALOX5, PRF1, TNFSF8, CD1D, MMP9, NPS, CCP110, ITGAL, CXCR2, IFNA2,
RETNLB, CYBA, IKZF2, CD33, LYN, CXCL10, TES, SFTPA1, DOK3, MRC1, WASHC2C, CKLF, STAT4, CYSLTR2, OR13F1, HRH1, ADAMTSL1, NCAM1, NOS2, TBXA2R, ADA, C3AR1, COL17A1, NMUR1, SCGB3A2,
NAAA, F8, AGO2, PDE4DIP, ITGB2, TNC, DUOXA1, CCR2, ICOSLG, CCL1, F3, CBFB, PPBP, CRLF2, SULT2B1, SPRY1, SELP, HADHB, HLA-B, GGT1, CD276, BCR, CD5, HDC, LTB4R2,
SERPINB6, CD40LG, MYD88, PKNOX2, MYO18A, CD44, GATA2, SH2D1A, TNFRSF18, SOCS3, IL16, CLCA1, TXN, NBPF8, ANXA5, IL6, LCP2, ABCF1, CISH, CAPZA1, SPRED1, ACP3, BCL2L13, DPEP1, SCX,
LTB4R, ACE, LIN37, BNIPL, LYZ, RNASEH2A, SYPL1, TMEM45A, SERPINB8, NDFIP1, NCAPD3, CD300LF, IL33, ADAM28, MIF, CXCL2, IL15RA, IL18R1, PDCD1LG2, ELANE, ADAT3, PYCARD, HLA-C, ITGAE, PIK3CD,
FLT3, TACR3, CBFA2T3, GLCCI1, CRTC1, PRG2, PARP9, GFRA2, CD300A, LILRA6, FKBP8, ELP2, RBMS2, S1PR3, CD38, THY1, RABEP1, MS4A3, PRKG2, BATF3, TRIM46, TIMP1, RGMA, PGM2, WDR13,
POLK, ARAP2, IPO7, CXCL1, CXCL9, NUTF2, DCLRE1C, CSN1S1, MAML2, RBBP7, MT4, PREB, ABL1, LCP1, SORD, PLA2G5, GRB7, SLC6A20, CEP43, GPT, CYTH1, COL1A2, S1PR4, BTK, MID1,
PPP2R3B, LOC102724852, IKBKB, NFAT5, CD7, RPE, JUND, CD9, RUNX1T1, HLA-DMA, IL17A, TCN1, NMUR2, VASP, PTGES, ANXA10, RUNX1, LRBA, HBA2, TDO2, HRH4, GPR68, DUSP22, CPA3, CCL4,
PLAG1, DGAT2L6, YY1, MAPK14, CTSS, SWAP70, LRRC32, TNFRSF21, YBX2, RBSN, TRPC4, P2RY12, HTR2C, NCF2, COL1A1, HNMT, PIGN, SRGN, CCN2, CORT, RCAN1, ADH5, OR10T2, HLA-DRB1, CRH,
TPH1, HLA-E, AQP5, CYBB, HTR1A, MMP13, AQP3, TCHH, HTR3A, HLA-DQA1, S100A9, SERPIND1, MLLT1, ATF3, OSM, SRSF1, CD22, FCGR1A, AHR, CYP2D7, CHIT1, CYP2D6
